Gene list: Charcot-Marie-Tooth disease type 4D ORPHA:99950
Species: Homo sapiens
Database: Enrichr library Orphanet Augmented 2021
Set type: genes associated with a disease
Resource: http://www.orphadata.org/

Genes (101):
ABLIM3, ADIRF, AHNAK, ALS2CL, ANGPTL4, ATXN1, BCL6, BHLHE40, C1QC, C1R, C3, CALCOCO1, CAPN2, CAST, CD14, CD68, CEBPD, CFB, CLEC3B, CST3, CTSB, CTSD, CXCL16, DUSP1, EMP1,
EPAS1, ETS2, F3, FAM20C, FBXO32, FOSL2, GBP2, GBP3, GSN, HGSNAT, HRH1, IGFBP7, IL1R1, IL1RN, IL36R, ITGB4, JUNB, KLF4, KLF9, LAMB3, LGALS3, LRP10, LTBP3, LTBR, MAFB,
MAP3K6, MGLL, MICAL2, MMP28, MVP, NBL1, NDRG1, NFIC, NFIX, NIBAN2, NIPAL2, NPAS2, OAF, OSBPL5, PDK4, PINK1, PPARD, PRNP, RAB11FIP5, RETSAT, RHOB, RIN2, RNASE4, S100A10, S100A6,
SECTM1, SERPINB6, SFXN3, SGK1, SGMS2, SLPI, SNHG28, SPRYD3, SQOR, SSH3, SUN2, TBC1D2, TCEA3, TGFA, TGFBI, TGFBR2, THBD, TIMP2, TK2, TM4SF1, TMBIM1, TNFRSF1A, TOM1L2, ZBTB4, ZFP36,
ZMYND15
